microRNA set: keratin filament binding (GO:1990254)
Species: Mus musculus
Database: miEAA, GO Annotations indirect mature

microRNAs (13):
- mmu-miR-29b-3p
- mmu-miR-7b-5p
- mmu-miR-146b-5p
- mmu-miR-138-5p
- mmu-miR-223-3p
- mmu-miR-22-3p
- mmu-miR-200a-3p
- mmu-miR-204-5p
- mmu-miR-195a-5p
- mmu-miR-199a-5p
- mmu-miR-34a-5p
- mmu-miR-9-5p
- mmu-miR-217-5p
